response to cadmium ion
Aspergillus nidulans FGSC A4, Gene Ontology annotations

Any process that results in a change in state or activity of a cell or an organism (in terms of movement, secretion, enzyme production, gene expression, etc.) as a result of a cadmium (Cd) ion stimulus.

Identifier: GO:0046686
Synonyms: response to cadmium
Parent terms: is a response to metal ion
Child terms with annotated genes: cellular response to cadmium ion (2); stress response to cadmium ion (1)
Aspect: biological process
Evidence codes: IBA biological aspect of ancestor; IEA electronic annotation

Genes annotated directly (3):
- ANIA_00791 (uncharacterized protein): involved in, IBA
- ANIA_11609 (uncharacterized protein): involved in, IBA
- sconB: involved in, IEA

Further genes annotated to more specific terms (2):
- adB (adenylosuccinate synthase)
- hmt1 (protein HMT1)
